Gene-disease associations from all sources, text mining included, DisGeNET
Organism: Homo sapiens

low-grade salivary gland carcinoma: CD6, ETV6, EWSR1, NTRK3
lower extremity neuropathy: PART1
lung cavity: CAMP
lung disease granulomatous: CCR5, IL7R, CCL2, BTNL2
lymph node infected: PVR, CXCL11
lymph node necrotic: SMUG1
lymphangiosarcoma: CD34, TSC1, VEGFA, LIAS
major affective disorder: G6PD, HTR2A, HTR2C, KCNH7
malaria relapse: G6PD
male puberty: TAC3, KISS1R
malignant neoplasm of bone marrow: RAG2, VCAM1
malignant neoplasm of large intestine stage IIIb: MIR192
malignant neoplasm of large intestine stage IV: MTHFR
malignant neoplasm of lateral wall of oropharynx: ADH1B, HLA-DQB1, KCNC4, WDFY3
mantle lymphoma: CCND1
maternal hypothyroidism: BDNF, MIR206
meningitis/encephalitis: CSF2, ITGAL, ITGAM, ITGB2, LAMC2
menstrual symptoms: RAI1
metastatic Ewing sarcoma/peripheral primitive neuroectodermal tumor: CHGA
metastatic parathyroid cancer: RET, CDC73
microcephaly-digital anomalies syndrome: RBBP8
mixed adenocarcinoma of the stomach: YAP1
mucoepidermoid carcinoma of lung: EGFR, FOXM1, CRTC1, MAML2
muscle pain chronic: TAC1, TRPV1
muscle pain or weakness: COX1
musculoskeletal infection: CRP
myelinopathy: EGR2, PMP22, GJB1
nausea chronic: TAC1
nephropathy salt wasting: BSND
neurobehavioral problems: BDNF, YWHAG, ARHGEF9, PHF21A
neurodevelopmental anomaly: FMR1
neuroinfections: CXCL13
neurological pain: GLA, HIPK2
newly diagnosed non-small cell lung cancer: EGFR, GSTM1, GSTT1, GYPA
nocturnal seizures: GLRA1, GPHN
noninfectious hepatitis: LGALS9
obsolete Congenital myopia: SLIT2
obsolete Hypopigmented fundi: MPDU1
obsolete Peripheral retinopathy: KIF11, PEX1, PRPH2, USH2A, SCAPER
obsolete Prominent epicanthal folds: KMT2C, EBF3
